regulation of intrinsic apoptotic signaling pathway
Xenopus tropicalis, Gene Ontology annotations

Any process that modulates the frequency, rate or extent of intrinsic apoptotic signaling pathway.

Identifier: GO:2001242
Synonyms: regulation of intrinsic apoptotic pathway; regulation of intrinsic apoptotic signalling pathway; regulation of mitochondrial-mediated apoptotic pathway
Parent terms: is a regulation of intracellular signal transduction; is a regulation of apoptotic signaling pathway
Regulates: regulates intrinsic apoptotic signaling pathway
Child terms with annotated genes: regulation of oxidative stress-induced intrinsic apoptotic signaling pathway (2); regulation of intrinsic apoptotic signaling pathway in response to DNA damage (3); regulation of endoplasmic reticulum stress-induced intrinsic apoptotic signaling pathway (5); regulation of intrinsic apoptotic signaling pathway by p53 class mediator (2); negative regulation of intrinsic apoptotic signaling pathway (10); positive regulation of intrinsic apoptotic signaling pathway (5)
Aspect: biological process
Evidence codes: IBA biological aspect of ancestor

Genes annotated directly (2):
- cyld (CYLD lysine 63 deubiquitinase): involved in, IBA
- LOC100489307 (ubiquitin carboxyl-terminal hydrolase CYLD): involved in, IBA

Further genes annotated to more specific terms (15):
bcl2l12, bid, ddias, fbxw7, herpud1, hyou1, LOC100485206, nck1, nck2, nme5, src, styxl1, syvn1, triap1, uri1
